Organism: Homo sapiens
Source: DSigDB
Evidence: PubChem bioassay activity

Targets (11):
- NFE2L2 (NFE2 like bZIP transcription factor 2): Ratio Potency (uM) 0.334889 uM
- APP (amyloid beta precursor protein)
- NCOA3 (nuclear receptor coactivator 3)
- KLF5 (KLF transcription factor 5)
- MMP14 (matrix metallopeptidase 14)
- NFKB1 (nuclear factor kappa B subunit 1)
- NCOA1 (nuclear receptor coactivator 1)
- RELA (RELA proto-oncogene, NF-kB subunit)
- IDH1 (isocitrate dehydrogenase (NADP(+)) 1): Potency 0.4611 uM
- TDP1 (tyrosyl-DNA phosphodiesterase 1): Potency 0.0021 uM; Potency 0.003 uM; Potency 0.0067 uM; Potency 0.0094 uM
- JAK2 (Janus kinase 2)

Compound: floxuridine
